microRNA set: placenta blood vessel development
Species: Mus musculus
Database: miEAA, miRPathDB GO Biological process mature

microRNAs (6):
mmu-miR-125b-2-3p, mmu-miR-148a-3p, mmu-miR-148b-3p, mmu-miR-152-3p, mmu-miR-1960, mmu-miR-201-5p
